Organism: Drosophila melanogaster
Source: Alliance of Genome Resources disease annotations
Evidence codes: IEA electronic annotation

Associated genes (1):
- bon (bonus): implicated via orthology, IEA based on TRIM28 (Hsa)

Disease: hereditary Wilms' tumor
A nephroblastoma that results in either bilateral disease or a family history of Wilms' tumour.
Identifier: DOID:5183
Synonyms: hereditary Wilms' tumour; WT1
Parent terms: is a nephroblastoma
